T cells, Human immune cells
Homo sapiens, singleCellBase

Subtypes: Cytotoxic T cells; Naive cytotoxic T cells
Papers: Data denoising with transfer learning in single-cell transcriptomics
Tissue: Human immune cells

Markers, PMID 31471617 (1):
- GZMK (granzyme K)

Markers, PMID 31471617 (1):
- GZMK (granzyme K)

Markers, PMID 31471617 (5):
- DUSP4 (dual specificity phosphatase 4)
- FOXP3 (forkhead box P3)
- IL2RA (interleukin 2 receptor subunit alpha)
- IL2RB (interleukin 2 receptor subunit beta)
- RGS1 (regulator of G protein signaling 1)

Markers, PMID 31471617 (5):
DUSP4, IL2RA, FOXP3, IL2RB, RGS1
